Organism: Homo sapiens
Source: MSigDB 2026.2.Hs, GO biological process

Members (27):
DTL FAAP20 MAD2L2 PARP10 PCLAF PCNA POLD1 POLD2 POLD3 POLDIP2 POLE2 POLH POLI POLK POLN POLQ PRIMPOL RCHY1 REV1 REV3L SPRTN TK1 USP1 USP10 USP43
VCP ZBTB1

Gene list: GOBP_DNA_SYNTHESIS_INVOLVED_IN_DNA_REPLICATION
DNA synthesis involved in DNA replication
Exact source: GO:0090592
